Disease: Alpha-N-acetylgalactosaminidase deficiency type 1
Species: Homo sapiens
Database: Orphanet rare diseases and associated genes
Description: A very rare and severe type of NAGA deficiency characterized by infantile neuroaxonal dystrophy.
Identifier: ORPHA:79279
Parent terms: is a Alpha-N-acetylgalactosaminidase deficiency

Associated genes (1):
- NAGA (alpha-N-acetylgalactosaminidase): disease-causing germline mutation(s)
